Relations of Homo sapiens SLC25A24 in MSigDB transcription factor motif sets, through Pathway Commons

SLC25A24 has its expression controlled by JUN; PAX4; TFAP4.